Vampyressa brocki: curated Gene Ontology annotations
Source: UniProt-GOA
Evidence codes: ISS sequence or structural similarity

NADH dehydrogenase (ubiquinone) activity (molecular function, GO:0008137)
- MT-ND4L (NADH-ubiquinone oxidoreductase chain 4L): enables, ISS

mitochondrial inner membrane (cellular component, GO:0005743)
- MT-CYB (Cytochrome b): located in, ISS
- MT-ND4L: located in, ISS

respiratory chain complex I (cellular component, GO:0045271)
- MT-ND4L: part of, ISS
